mediator complex
Canis lupus familiaris, Gene Ontology annotations

A protein complex that interacts with the carboxy-terminal domain of the largest subunit of RNA polymerase II and plays an active role in transducing the signal from a transcription factor to the transcriptional machinery. The mediator complex is required for activation of transcription of most protein-coding genes, but can also act as a transcriptional corepressor. The Saccharomyces complex contains several identifiable subcomplexes: a head domain comprising Srb2, -4, and -5, Med6, -8, and -11, and Rox3 proteins; a middle domain comprising Med1, -4, and -7, Nut1 and -2, Cse2, Rgr1, Soh1, and Srb7 proteins; a tail consisting of Gal11p, Med2p, Pgd1p, and Sin4p; and a regulatory subcomplex comprising Ssn2, -3, and -8, and Srb8 proteins. Metazoan mediator complexes have similar modular structures and include homologs of yeast Srb and Med proteins.

Identifier: GO:0016592
Synonyms: L mediator complex; Srb-mediator complex
Parent terms: is a nuclear protein-containing complex
Aspect: cellular component
Evidence codes: IBA biological aspect of ancestor; IEA electronic annotation

Genes annotated directly: part of, IBA; IEA (7):
- UXT (ubiquitously expressed prefoldin like chaperone)
- THRAP3 (thyroid hormone receptor associated protein 3)
- MED25 (mediator complex subunit 25)
- BCLAF1 (BCL2 associated transcription factor 1)
- MED30 (mediator complex subunit 30)
- MED28 (mediator complex subunit 28)
- BCLAF3 (BCLAF1 and THRAP3 family member 3)

Genes annotated directly: part of, IEA; IBA (15):
MED1, MED13, MED14, MED16, MED17, MED18, MED19, MED21, MED22, MED29, MED31, MED6, MED7, MED8, MED9

Genes annotated directly: part of, IEA (14):
A0A8I3NJR5, HAVCR2, MED10, MED11, MED12L, MED13L, MED20, MED23, MED24, MED26, MED27, MED4, PPARGC1B, PTOV1
